Gene set: BT20_BREAST
Species: Homo sapiens
Database: Harmonizome dataset CCLE Cell Line Proteomics
Description: Breast Invasive Ductal Carcinoma cell line (Cancer Cell Line Encyclopedia)
Link: https://depmap.org/portal/cell_line/BT20_BREAST
Set type: cell line
Association: gene-cell line associations by differential expression of genes across cell lines
Measurement: protein expression by mass spectrometry

Genes (319):
SMG6, ZFX, ZC3H14, CDC25B, SECISBP2, PHKA1, BLNK, FAT4, TTC39C, LLPH, ADARB1, DHX40, HASPIN, NDUFAF5, SPOP, HLA-DRB1, HLA-DPA1, TXNRD2, CHUK, SCD, TRIM37, USP51, RAPGEF2, ZBTB43, POU3F3,
BECN1, ELP3, ZNF114, IRAK4, MAP2K4, MIER2, NUDT22, SENP1, TAF5L, NFATC1, SMC6, TULP3, ANKRD46, ZC3HAV1, SPTLC2, ID1, PALD1, FKBP8, GDI1, SLC11A2, CEND1, PLCD1, BCL2L15, LDAH, EIF2S1,
PMF1-BGLAP, RILP, VPS13B, TPM2, SYNE2, ZMAT3, TATDN2, ARMCX1, PNKP, MGAT1, FXR2, CTSK, RAD50, ZRSR2, BET1, LMNB2, PRPF40B, VMA12, YTHDC2, TMBIM6, TOR3A, GALNT14, MARK1, SAP18, OSBPL1A,
GOLGA2, HFE, APOL1, SLC9A1, DHX37, RCAN1, HIP1R, LMBRD1, BCLAF3, BUD31, PEPD, PSMC2, CAPN5, MLF2, FPGS, EMSY, TRA2A, TCEAL3, IFIT5, DYNC1I2, CLDN1, EXTL2, RAI14, CPSF1, NSFL1C,
NDUFAF4, CEACAM5, EP300, SUSD5, ARHGAP5, AKR7A2, ERCC4, NDUFA2, KHDRBS3, SIKE1, FASTKD5, MZT1, MLLT10, DDX42, SMIM7, HLA-B, PSMD12, CFAP100, ZXDC, CLPX, PCYT2, DESI1, AGR2, PRPF38B, HYPK,
KPTN, C8orf33, SNRPD1, FYB1, RFFL, YBX3, GTF2F1, VCAN, PRR11, PRG2, CDC73, PPIL1, C5orf24, UNC93B1, CAT, ABHD17B, MAD2L1BP, BAZ1A, SDK1, MAD1L1, DNAJA2, ZFYVE26, MTNAP1, YTHDF3, ANLN,
SDAD1, PNPLA4, C6orf89, ITFG2, CYP20A1, ZBED3, CBLL1, COPE, HSD11B2, PLD1, NOCT, NOMO2, LAMA4, MAF1, SLC27A2, SERPINB3, GBA2, XYLB, SLC3A2, ARMC9, SMARCC2, RABGAP1, UMPS, ASNS, BTAF1,
HDAC3, LGALS9C, TBL1X, GRB7, TRAK2, ABI2, YWHAH, SLIT1, MCM7, MTHFSD, CIC, GGCX, RALGAPB, CCT6A, SUPT5H, TXN2, TPMT, PRKCQ, SPG7, KPNA3, MCM3, CCDC124, CLN5, GOSR1, ENOSF1,
TRIO, PEX2, TGFBR1, PPP3CB, RPS6KA5, TP53RK, CAMKMT, SLC7A5, UBQLN3, PNO1, IRF2, GMNN, SP140, MAGEA4, PRICKLE4, ARVCF, ZFAND5, LARS2, RBMS2, ALDH9A1, ZNF282, ATP11B, CHRAC1, GHITM, MTG2,
TRAF3IP3, MSL1, C19orf12, SYTL2, CRADD, TSC22D2, KIF1C, PANX1, RILPL2, COX6A1, TPP1, BORCS8, SH3GLB1, LY75, JUP, COL8A1, MEX3A, COPS5, PDLIM1, CDK9, VPS39, GDI2, MYCBP2, NELFB, UBE2NL,
CD2AP, CDH2, TPP2, PPA2, LEMD3, NSMCE1, RBBP5, CD14, NUTF2, ATP6V0A2, COA1, ZBED1, MGAT4B, ZMYM3, IL10RB, CNBP, ZC3H15, MTSS1, WWP1, ANAPC5, CPAP, SLC25A3, TMA7, TP53I3, ETFRF1,
ALDH7A1, ZNF644, RBMX, TCTN3, FIP1L1, GSTCD, MTO1, TUBGCP2, RAB6A, AKR7A3, ARL15, HMGA1, RAB6C, SOD1, AP1M1, KDSR, COL6A2, SRFBP1, BCAT1, PATZ1, PITRM1, PCNT, MICAL3, PABPC1, TIMM44,
EIF1AD, KRR1, TERF2, VPS35, SELENOT, BZW1, KCTD13, PRDM2, FBXO11, HYCC1, PEX6, PRMT1, LRRC8A, UTP15, LETMD1, BAZ2B, VPS18, MRPL47, MYO19
